Organism: Homo sapiens
Source: Harmonizome dataset Pathway Commons Protein-Protein Interactions
Set type: interacting protein
Association: protein-protein associations from low-throughput or high-throughput protein-protein interaction data
Measurement: association by data aggregation

Genes (7):
- SAT1 (spermidine/spermine N1-acetyltransferase 1)
- HIF1A (hypoxia inducible factor 1 subunit alpha)
- VHL (von Hippel-Lindau tumor suppressor)
- ELOC (elongin C)
- HNF4A (hepatocyte nuclear factor 4 alpha)
- KAT2B (lysine acetyltransferase 2B)
- TGFBR1 (transforming growth factor beta receptor 1)

Set: SAT2
spermidine/spermine N1-acetyltransferase family member 2.  (NCBI Entrez Gene Database, 112483)
Link: http://www.ncbi.nlm.nih.gov/gene/112483
